Term: right atrium (part 2 of 2)
Species: Rattus norvegicus
Database: TISSUES (Jensen lab), experiments channel; confidence from 1 to 5
Description: The right atrium receives deoxygenated blood from the body through the vena cava and pumps it into the right ventricle which then sends it to the lungs.
Identifier: BTO:0001703
Parent terms: part of atrium
Aspect: BrendaTissueOBO

Genes annotated directly: confidence 1, Cardiac proteome, continued:
Champ1, Ctsc, Wfdc1, Mrps23, Mims1, Cpne3, Chmp1b2, Abhd4, Hypk, M0R5W6_RAT, Homer2, Ipo13, Afg2a, Tmed5, Sh3bp4, Mrto4, Armc9, Itga6, Pgghg, Cers4, Ptpn9, Dync1i2, Ccdc51, Metap1d, Gfus,
Vat1l, Srsf9, F11r, Os9, Snta1, Lias, Loxl1, Pfkp, Bpnt1, Cand2, Thg1l, Akr1b15, Bloc1s3, Ctnnbl1, Gbe1, Zmat2, ENSRNOP00000070960, Tead1, Ufd1, Chmp4bl1, Kpna5, Ttc39c, H3c1-2, Limd2, Uck1,
Ppp2cb, Slc27a4, Wbp1, Itga5, Ampd3, Dusp23, Thop1, Sgpp1, Usp48, Taok3, Trak2, Pnpla6, Lyve1, Psmb1, Btf3l4, Dnaaf10, Mep1a, Pxmp2, Kank1, Ttc9, Ppp4r1, Mospd1l1, Terf2, Mgme1, Rangap1,
Luc7l1, Adamts1, Usp47, Phgdh, Cd99l2, Fam50a, Eif5, Dsg2, Cys1, Cetn1, C9h2orf69, Ntn1, Pdxp, P4htm, Cdk14, Bkgd, Ecm1, Cdk5rap1, Pkn2, Fam177a1, D4A201_RAT, Dcun1d2-2, Psmd7, Psmd13, Exosc3,
Afg3l2, Spry2, C8h15orf61, Armc10, M0RBD5_RAT, Cc2d1a, Elmod2, Nfyb, Lrrc20, Dus4l, Drc9, Mrpl15, Mrpl19, Celf1, Upf3b, Casp9, Cmas, Rfx1, Arhgdib, Ptcd2, Snrpb2, Atp6v1b2, Nrap, Ddx1, Prrx1,
Lnpep-2, Abtb3, Rbsn, Col2a1, Abhd14b, Arhgef10l, Rgs18, Cnot7, Tmem88, Ppih, Ppp1r14c, Gys1, Apoc2, Tprg1l, Ddost, Fth1, Tbc1d9b, Rnf207, Hdlbp, Ube2i, Erc1, Urm1, Gpatch11, Npr2, Vps26b,
Nup43, Plvap, Shb, Gmeb1, Evpl, Srp19, Txnl4a, Nid2, Evi5, Skic2, Arl15, Dpy19l1, Loxhd1, Ap3s1, Chid1, Pfdn1, Rpl35, Lrrn4, Gp5, Ncln, Eipr1, Rrm2b, Cdv3, Aldob, Trit1,
Aamp, Ace, Slc4a7, Oard1, Atxn2, Lemd3, Ak4, Spcs2, Atp2a3, Pigu, Tmbim6, Slco3a1, Mrpl24, Pycr3, Lims1, Actg2, Alox5ap, Nubp2, Snrpd3, Kras, Eif2b5, Eps8, Pyroxd1, Ppm1b, Ankib1,
Akap11, Prtfdc1, Arhgap18, Fam120a, Pln, Slc2a3, Hormad2, Plscr3, Gsta2, Zc3h12a, Snx6, Bcl9l, Slc4a3, Ccnk, Sytl4, Fmo4, Il1rap, Gpam, Galm, Bnip3l, Flot2, Csnk1d, Zfp830, Hemk2, Scyl2,
D4A1Q0_RAT, Reep5, Akr1c14, Slc25a26, Pds5b, Hspa14, Ivns1abp, Sfxn1, Nt5c3a, Tmem141, Stn1, Serpind1, Tigar, Ergic1, Mcc, Cfdp1, Kcmf1, Colgalt1, Ces2b, Rpl17-2, Ddo, Ctnnb1, Etfrf1, Hao2, Mon2,
Pds5a, Smpd2, Bag5, Fmo5, Ilf2, Dcun1d1, Prkci, Cwc15, Mrpl35, Rab33b, Abcf3, Exoc3, Prkaca, Arhgap35, Syf2, Nras, Cox11, Slc39a10, Ccnd3, Rxfp1, Ndufb7, Ap3b2, Gorab, Gosr2, C4a,
Glipr2, Lhfpl2, C9, Csnk2b, Mrpl49, Gnb5, Cab39l, Grpel1, Zfx, Anapc4, Dap3, Galnt1, Rgp1, Akap8, Dpy30, Tut4, Nadsyn1, Adcy5, Hsbp1, Fbl, Sumf2, Psmd3, Tpcn1, Mogs, Gls,
Aoc3, Strn3, Rap2c, Pdcd6ip, Arhgap45, Fnbp1l, Sars2, Setd7, Ankrd50, Srp72, Plbd2, Gnb2, Ica1, Mrps2, Adm, Psat1, Abhd5, Exoc1, Susd2, Abca6, Tubb1, Rtraf, Ube2o, Serpinb6b, Cog7,
Ppp1r1a, Cdadc1, Nudt13, Afap1l2, Usp13, Golga5, Nt5c2, Clasp2, Pcolce, Dapk3, Xaf1, Tlr3, Mxra7, Xxylt1, Uchl5, Myzap, Dctn3, Cherp, Tstd3, Zfp207, Tdrkh, Myoz2, Nadk2, Gnptg, Lztfl1,
Irgq, Ubtf, Prkcd, Urah, Mul1, Plcb4, Pla2g4a, Sae1, Scai, Psma7, Cnot3, Alkbh1, Tra2a, Spg7, Vps4a, Nudt2, Dmxl1, Anapc5, Tmem70, Lsm14b, Jph2, Prkacb, Kifap3, Calhm2, Dnajc9,
Smtn, Gpr107, Ano6, Spacdr, Hdac1, Itga1, Arpc3, Rab4a, Ociad1, Tspan13, Mus81, Mrpl34, Dapk2, Nars2, Dgka, Tmt1a, Stk38l, Nudt12, Chit1, Dstyk, Fads6, Kif5c, Galns, Rhob, Lmf1,
Bicd1, Tgm1, Cfap20, G4, Rbm5, Abi3, Parm1, Rprd2, Camk2b, Acap3, Mff, Slc25a19, Gigyf1, Tbc1d5, Atf7ip, Slc30a6, M0R9U2_RAT, Ap2m1, Pm20d2, Rassf3, Timm22, Kng1, Arsk, Itga2, Gbf1,
G3V9J1_RAT, Myl2, Glmn, Armcx2, Magi1, Entpd6, Timm23, Pf4, Ifit1bl, Fam174b, Nck2, Txndc12, Msh6, Mmp15, Sgpl1, Tgfbi, Rpp40, Ddah2, Lcmt1, Rrn3, Septin1, Cdkn2c, Bag6, Upk3b, Erlin1,
Xrn2, Pla2g6, Idi1, Sf3b3, Cops2, Smurf1, Lrrc8a, Rtn3, Cd1d1, Pspc1, Ngly1, Gripap1, Nudt15, Carm1, Usp8, Nsdhl, Acyp2, Appl1, Washc3, Alg13, Klhl13, Pfas, Phyh, Prkce, Poldip3,
Atp9b, Taf4, Limd1, Trim7, Tpbg, Tubb2b, 2510039O18Rikl, Vom1r38, Ube2j2, Gna11, Cav3, Fyb1, Lix1l, Parva, Sltm, Hgfac, Rab22a, Utp4, Mrps24, Yeats4, Papss2, Pomgnt2, Rnf214, Gas6, Ythdc1,
Atg5, Hnrnpa1, Actr1b, Spn, Ppp6r2, Tyk2, C1qtnf3, Stam, Amz2, C1h19orf12, Atpsckmt, Megf11, Tecr, C18h18orf32, Rpia, Tacc2, Mrps34, Gng2, Gpr108, Tbc1d17, Epdr1, Nhlrc2, Cbx1, Nde1, Polr3c,
Iba57, Fut8, Ctsl, Abcc8, Hbs1l, Emg1, D3ZQT0_RAT, R3hdm2, Ppp2r5a, Iqsec1, Sart3, Dennd4b, Fermt3, Art3, Erh, Lyar, Micu1, Cyth1, Polr3a, Apon, Zfp37-ps1, Asrgl1, Anapc7, Phf11, Wnk2,
Abcd1, Cdc50a, Zdhhc5, Cadm2, Mrm3, Csnk1g1, Cab39, Capn5, Trmt1l, Nop16, Hnrnph1, Gon7, Lipe, Nectin2, Smarca4, Dpysl5, Ipo9, Gabpa, Snapin, Prps1, Tmem222, Nherf2, Vps33a, Gsk3a, Plekhf1,
Raly, Stag1, B2m, Acad10, Slc9a8, Eno2, Tmem134, Ncs1, Egfr, Tvp23b, Pja2, Ecscr, Ptpn1, Tollip, Nfic, Ltn1, Gfm2, Arhgap17, Itih2, Abhd10, Triap1, Zc3h11a, Plekhb2, Wdr45b, D3ZEK2_RAT,
Gna12, Mrpl9, Ca4, Strbp, Arih1, Ddx50, Pkig, Vps8, Trim16, Cpt1a, Mri1, Scpep1, Hmbs, Mif4gd, Jak2, Tubgcp5, Rnf20, Tia1, Ndufa1, Hmg20a, Pip4k2b, Dennd5a, Sh3d19, A3galt2, Cops8,
Exoc7, Gbp6, Nppb, Vamp5, Usp5, Csrp1, Sgcg, Smg8, Vtn, Snx30, Mlst8, Rps8, Xrcc1, Igtp, Scarb2, Dock6, Gpsm1, Mapk7, Coa5, Lgals3bp, Hsd17b4, Nfix, Map2k7, Micu3, Bak1,
Sms, S100a1, Epha4, Tyw1, Procr, Pld4, Pde4dip, Trappc2b, D4ACX1_RAT, Ppfibp2, Phka2, Cma1, Surf4, Smc1a, Atg9a, F9, Rbck1, Alox15, Jagn1, Cenpe, Speg, Ifit2, Lamtor4, Luzp1, Ndufb5,
Ep400, Plcb3, F1LWK7_RAT, Tle3, Dach2, Bacc1, Tex10, Tle5, Prpf4b, Hsd17b12, Tsfm, Ide, Arl8a, Htatsf1, Ighm, Snca, Mapda, Mrps7, Pcnt, Gnl1, Crppa, Akap13, Gtpbp6, A0A0G2JVT8_RAT, Cilk1,
Fmnl1, rCG_42402, Aqr, Mras, Pm20d1, Sdcbp, Dip2c, Vps35l, Dph5, Dym, Lars1, Rftn1, Crk, Lrp2, Skic3, Fam91a1, Mtus1, Ifnl3, Syngr2, C18h5orf63, Tiprl, Sult1c2al1, Higd2a, Hmox1, Ehbp1,
Ptk7, Tspan31, Syn1, Apba3, Adam17, Dcps, Fgfr1op2, Rrad, Sh3bgrl3, Polr3f, Nme6, Clstn2, Mrps9, Mtfp1, Abhd12, Dnajc13, Fam32a, F1M861_RAT, Mfap2, Bloc1s5, Irf2bp2, Gphn, Htra1, Exog, Aktip,
Ramac, Ilrun, Gatd1, Abi1, Trex1, Ripk1, Mob4, Eif2s1, Jmy, Psmd14, Gba2, Cuta, Phip, Mrpl20, Tmem126a, Scrn3, Pls3, Lrrfip1, Cnpy4, Arhgef12, Fgf13, Vwa5a-2, Gstt1, Tpk1, Dhrs7,
Pitrm1, Patl1, Map4k2, Stub1, Rasal2, Hsdl1, Phldb1, Foxj2, Ppm1k, Ugt1a1, Nipbl, Chchd4-ps1, Fuca1, Pla1a, Stk10, Phactr4, Sec24b, Epb41l2, Alox12, Tpm4, Plxdc2, Lbh, Eefsec, Oxsm, Ipo7,
Ints3, Pikfyve, Ppp2ca, Snx17, Ccdc12, Psip1, Cd200, Arpc2, F1M5L5_RAT, Nbeal2, Poll, Uap1, Arb2a, Glrx3, Slc25a35, Zcchc8, Hnrnpl, Mrpl27, Vps16, Ptdss1, Rictor, Ermp1, Snx12, Eif1, Mcrip1,
Pih1d1, LOC100910934, Ddr2, Abce1, Atg12, Mx2, Amy1, Osbpl5, Tut1, Snx13, Nub1, Fstl1, Myot, Cyfip1, Llgl2, Lamp2, Ppib, Art1, Rpp25l, Rps4x-2, Dhfr, Mtrr, Gstt3, Ndufaf3, Gstm1,
Glod4, Pi4kb, Rere, Akr1b7, Add2, Ntn3, Tmem14c, Sorbs2, Trmt112, Sntb2, Chek1, Ppox, Erp44, Ston1, Commd2, Ube4a, Caprin1, Slc12a1, Ciz1, Ankh, Sypl1, Atxn10, Ccdc9, Mtx2, Ppp1ca,
Meak7, Smad1, Txndc9, Stard7, H2bc9, Wdr43, Hnrnpm, Srr, Lamtor2, Calu, Paxx, Cdc16, Ap4m1, Crlf3, Ccdc25, Mfsd1, Lrch1, Uba2, Gcdh, Abhd16a, mt-Nd3, Stx2, Fn3k, Fbln5, Dchs1,
Comtd1, Nedd4, Eif3el1, Tmem143, Slc20a2, Ndufb8, Tmcc3, Macf1, Lsm4, Jmjd1c, Sh3pxd2b, Me2, Ano10, Cul1, Pde7a, Cyb5r1, Bud31, Ocrl, Pgam5, Trim3, Alpk3, Mtarc2, Mgp, F8a1, Lypla2,
Acp1, Cirbp, Mrps6, Prpf8, Polg, Cdh19, Grsf1, Rps5, Gspt1, Ndufaf7, Lta4h, Brk1, Sardh, Phkb, Mta2, Igh-6, Pctp, Jam2, Tubb3, LOC100912416, Sh2b1, Clec14a, Pcsk1n, Ehd3, Foxred1,
Igf1r, Numbl, Nr3c1, Rbm15, Ckap5, Uevld, Khsrp, Arl6ip4, Sqstm1, Rasa3, Ncoa2, KACB_RAT, Hmgcs2, Hsd17b11, Slc25a32, Cox14, Sfxn3, Glod5, Nufip2, Fam107b, Dnpep, Sccpdh, C20h6orf136, Dnajc10, Trmt61a,
Abraxas1, Cops7a, Cdk4, Gapvd1, Ormdl2, Sec24c, Fam171a1, Syt1, Bst2, Pnpla2, Sdr39u1, C1qtnf9, Cd302, Mrps21, Bcl2l13, Ndufc2, Arhgef18, Shisa4, Krt83, Arap3, Pknox2, Afap1, Spats2l, Cdk5rap3, Anxa7,
Pgp, Cmtm3, Gria3, Exoc3l4, Ei24, Slc1a4, Vsig10, Ckap4, Unc119, Plxna1, Tmx3, Ptgr3, Cers2, Fmr1, Trmt1, S100b, Fam114a1, Mlx, Serac1, Ppp1r18, Timm10b, Dnajc5, Gtpbp10, Kif13a, Synpo2,
Tmtc3, Lsm2, Vwa1, Mipep, Rpl10, F1LXY6_RAT, Rela, Capn1, Larp1, H2az2, Usp28, Daam1, Pdp1, Pi16, Coa7, F1LU15_RAT, Tmem106b, Asph, Fam20b, Zranb2, Ap2a2, Hebp2, Maob, Neu3, Ctbp2,
Afg3l1, Tmpo, Ercc2, Gp1ba, Aadat, Ctps1, Ppm1e, Abhd6, Atp6v1g1, Ldaf1, Vps45, Pofut4, Lrrc8c, Ndufc1, Polr2a, Crebbp, Slc6a17, Mfap1a, Ppid, Ada, Snrpgl1, Ppp2r2a, Tinagl1, Cnpy3, Xpnpep1,
Dctn5, Tha1, Slc22a18, Rmdn1, Top3a, Ppt1, Gamt, Trappc3, Ddx47, Alas1, Gnpda1, Rnase4, Vps4b, Sptbn4, Prkca, Agfg1, Zfp91, Setdb1, D4A315_RAT, Med17, Psmb8, Actr2, Dbh, Septin9, Farp1,
Pdk2, Col18a1, Paip1, Epm2aip1, Mpzl1, Myh8, Ppp5c, Ankfy1, Oas1a, Arhgef15, Cul9, Arf6, Parp14, Eif4ebp2, Gemin5, Snn, Treml1, Cpq, Vipas39, Trip6, Gpd1, Cpeb4, Srrt, Apaf1, Smyd5,
Trim55, Fam120b, Slc25a25, Csdc2, Dhx9, Vkorc1l1, Emc3, Me1, Phyhd1, Nova2, Psma1, Rpa2, Septin5, Pip5k1a, Dnm3, Col4a2, Pde2a, Mrps12, mt-Nd1, B3gnt2, Mpc2, Josd2, Gaa, Fn3krp, Sarnp,
Ctbp1, N4bp1, Ptprc, Gde1, Col1a1, Cisd3, Arl6ip1, Pgpep1, Mrps33, Sar1b, Unk, Dlc1, Mto1, Aldh5a1, Obsl1, L1cam, Edc3, Ubl5, Slc25a42, Ifitm3, Arpc4, Cubn, Ppif, Slc25a22, Bltp3a,
Prkar2a, Med12, Zfand2b, Plod2, Slc25a27, Cul3, Mpig6b, Ccnh, Clpx, Lifr, Upp1, Dnajb12, Nqo2, Tmem168, Armh3, Rfk, Acp2, Bloc1s6, Arfgap1, Parp11, Rgcc, Sbf2, Glrx, Optn, Cpn2,
Sumo3, Lmbrd1, Apoo, Selenok, Tom1l1, Smc2, Jmjd7, Wdr44, Actr10, Grcc10, Vnn1, Dgat1, Lclat1, Uchl1, Slc6a6, Rnasel, Fahd1, H2bc27, Prpf4, Bloc1s4, Naa16, Pabpc1, Ube2r2, Tti2, Zswim8,
Tcn2, Rarres2, Vma22, Adcy10, Me3, Mrps26, Pfdn5, Nudt16l1, Ganc, Echdc1, Dbn1, Gucy1a1, Usp40, Avil, Psmd6, Ncoa5, Gbp4, Znrf2, Wdr82, Carhsp1, Zeb2, Vps33b, Thumpd1, St13, Rpl3,
Rcn2, Myadm, Nploc4, Shroom4, Fam151b, Serpina10, Ptn, Ypel5, Map7d1, Tmod3, Pex1, Cdc42ep1, Clic5, Sec61a1, Tmed1, Rab32, Skap2, Emb, Mrm2, Acy1, Adck1, Rmdn2, Hpse, Gulp1, Ankhd1,
Bcar1, Slfn5, Ifgga2l1, Jpt2, Gatad2a, Adgra2, Ppfibp1, Rps18l1, Pdk4, Hspa4l, Rabep1, Krt7, Evi5l, Tspan8, Mars2-2, Fmo3, Slc9a1, Stk24, Parp9, Senp8, Serpina3m, Cep68, Picalm, Tmem242, Mrc1,
C2, Rprd1a, Samd12, Sipa1, Golph3l, Spag17, Tmod2, Ces1c, Arvcf, Iars2, Alpl, Mib2, Rack1-2, Mcam, Pros1, Efemp2, Ago2, A0A0G2K5D3_RAT, Pelo, Erap1, Akap6, Gapdhs, Ift27, Ap4s1, Ppil2,
Ccnd2, C1qtnf2, Naga, Rnf7, Prpf39, Slc30a9, Tmem38b, Sntb1, Manbal, Nsmaf, Dnttip2, Fxr1, Bckdhb, Mfn1, Uxs1, Dtnbp1, Med1, Eef1e1, Pacsin3, Ppp4r2, Cnot4, Pdap1, Exoc8, Eif4e, G3bp2,
Nme7, Nr3c1-2, Serf2, Cln6, Tor3a, Ggct, Cdc73, Np4, Lancl3, Mlkl, Synj1, Mtmr12, Mesd, Naa40, Lsm3, Dst, Nucleolin, Chpt1, Scoc, Lmtk2, Rimbp2, Bcl7b, Supt6h, Ephx2, Rab34,
Asb12, Prorsd1, Cybb, Icam1, Morc2, Sub1, Rpl23, Gab2, Q6TXE7_RAT, D3Z942_RAT, Fbxl8, Braf, Slc41a3, Rusf1, Atp1b2, Rasa1, Gatb, Rbpj, Cep192, Tap2, Echdc3, Aldoart2, Uba3, A0A096MK99_RAT, Sdc2,
Mrpl14, Snw1, Apobec2, Ints7, Kiaa0319l, Fnta, Tpp1, Dnajc1, Gpx4, Coq5, Abracl, Sec61b, Taok2, Mrps18c, F1M1P0_RAT, Maged2, Adar, Acat2, Pltp, Pcdhgc3, Tanc1, Bin3, Hoga1, Reps2, Ccar1,
Nckap1l, Tmem192, Akr7a3, Qdpr, Carmil1, Naalad2, Ccdc102a, Tsen15, Psen1, Fam3a, Actbl2, Bltp2, C19h19orf53, Arhgap31, Nfkb1, Sap30bp, Gpat3, Ralb, Klc1, Actr1a, Crym, Ptgfrn, Abcg3l3, Nexn, Tom1,
Sec63, Cox15, Ndufaf4, Timmdc1, Arf2, M0R3X7_RAT, Pcyox1, Col6a6, Apoa2, Rhoc, Atp6v1g2, Larp4b, Lacc1, Arid1b, Dnajb2, Pym1, Ttc36, Rbm45, Specc1, Cnn1, Gnaq, Lpgat1, Ogdhl, Yipf3, Trnt1,
Uap1l1, Ppm1a, C2cd2l, Dguok, Dnajc15, Pank1, Rcn3, H1f10, St3gal6, Rab11fip5, Letmd1, Them4, Nudt16, Rras2, Cald1, Cwf19l1, Aven, Emc6, Rpl11, Nefh, Cpsf1, C12h12orf43, Pomp, Acbd6, Maco1,
Ccdc186, Sos1, Tnfaip8, Alg5, Mad1l1, ENSRNOP00000051312, Gba1, LOC102555086, Hexb, Cox7a1, Prkch, Srek1, Gigyf2, Magoh, Rpl3l, Tatdn1, Uqcc4, Son, Steap4, Pdxdc1, Rig1, Dusp19, Strap, Asmtl, Atp1b3,
Slc3a1, Mrpl46, Aplp2, Terf2ip, Mrs2, Clint1, Cttnbp2nl, Mdc1, Mmp2, Eif3b, Rcc1, Zfp787, Dtx3l, Pigk, Ptar1, Ccnt1, Psmd10, Zfp292, Czib, Mapk1ip1l, Ufl1, Lrpap1, Ears2, Mon1b, Dock8,
Acsl5, Wwc3, Psmc1, Glyr1, F1M9V3_RAT, Tsc1, Maf1, Cacna1c, Crtc1, Pex11b, Lancl1, Rtf1, Rbm33, Polr1c, Mrpl57, Poglut2, Angptl2, Ndufa12, Tbc1d22b, Osgepl1, Nup153, Thnsl1, Sfrp1, Ampd1, Stk38,
Sephs1, Ctdspl2, Coq4, Nckap1, Rbm42, Tfb1m, Odr4, Tubgcp3, Slc30a1, Deup1, Ncam1, Arf1, Ate1, Sugp1, Mpped2, Snx5, Itpr3, Pitpnm1, Mideas, Zc3hav1, Foxo1, Ruvbl2, Senp7, Sri, Sort1,
Sorbs3, Atp5if1, LOC103689964, Adck2, Vcpip1, Rai14, Cog2, Akt1s1, Ccdc88a, Rasd1, Eif1a, Acot11, Upf1, Mtmr9, F1LVN3_RAT, Fen1, Cfap58, Rer1, mt-Atp6, Pqbp1, Cntn1, Cbx3, C19h1orf198, Mrpl30, Phf24,
Akt3, Uqcc3, Nfyc, Acyp1, Ddi2, Uqcc6, Mtrex, Apoc3, Psmg3, Mrgbp, Slc43a1, Tmem263, Slc4a4, Sphkap, Emc10, Med14, Atp6v1e1, Larp1b, Arcn1, Entrep1, Pdcd2, Gatc, Ncor1, Gabarapl1, Sptlc2,
Arfgef1, Or14j5, Mrpl48, Vsig4, Tab2, Mark3, Sod3, Srsf7, Get4, Sh3pxd2a, Emilin1, Prpf40a, Ebf3, Mbl2, Ndufb6, Pkia, Hps6, Lrrc1, Gstm3, Tdrd3, Cd68, Ankrd54, Txn2, Appbp2, Gne,
Prorp, C8g, Osbpl2, Mkln1, Vhl, Ppp3ca, Cyp4a2, Mcf2l, Rfc2, Pde5a, Dbndd2, Acss2, Mpi, Cx3cl1, C9orf72, S100a9, Hax1, Oxld1, Mtdh, Mup4, Cnot9, Rnps1, Arfrp1, Gan, Pik3c3,
Fkbp9, Gsto1, Calcrl, Macroh2a2, Arih2, Kbtbd2, Atg10, Ranbp2, Ap2a1, Nutf2, F1LUV3_RAT, Frmd5, Derl1, Alkbh3, Dpyd, Zyg11b, Ctcf, Traf2, Xpr1, Mmel1, Pik3c2a, Osbpl8, LOC100909833, Frmd4b, Dis3l2,
Tomm7, Ufc1, Urgcp, Copz2, Slc1a3, Apex1, Bmp2k, Lnx2, Polr2e, Casp1, Nt5c, Commd3, Rpl9-ps31, Srpra, Sun1, Hddc2, Angpt1, Arhgef6, Kdm3b, Farsb, Ddx17, Nol9, Atp6v1c1, Pef1, Ankrd46,
Cdk11b, Pycard, Tpr, Fcsk, Serpina3a, Anks1a, Pdss2, Ddx21, Pnp, Senp3, Kat7, Pon3, Cpne4, Sec62, Ubl4a, Yipf2, Galk2, mt-Atp8, Vps41, Creld2, Chl1, Prkar2b, Nelfb, Tmem182, Rpl26,
Ctc1, Man2a1, Cyld, H6pd, Cnot10, Strada, Raf1, Adss2, Auh, Arhgef7, Zhx3, Pcyt1a, 6430548M08Rikl, Dnaja2, Dhrs11, Sptlc1, Vac14, Rab28, Slc38a3, Slc16a10, Apmap, LOC100910336, Pip4p1, Nup214, Rpe,
Mtus2, Mphosph6, Trip4, Coq3, Zc3h13, Cbr3, Srms, Ube2k, Tsn, Vapb, Ahsa2, Prpf40b, Cplx1, Dock5, Aplf, Pitpnm2, Gsta1, Arl2, Tslig2, Safb, A0A0G2JZV7_RAT, Cdkn1b, Lzts1, Map3k7, Tcf25,
Tmcc1, Cd2ap, Ubxn4, Sacm1l, Thoc1, Rock2, Cebpzos, Klc4, Smad3, Ppp1r11, Ptbp3, Efnb3, Emc1, Rps14, Asnsd1, Trnau1ap, Serpinh1, Git1, Pisd, Bphl, Edc4, Manf, Coq7, Parl, F1LU03_RAT,
Rbms2, Ppp1r37, Fndc1, Ppbp, Pfdn6, Mon1a, Mpz, Rpn2, Or52s1, Pgk2, Septin2, Mtap, Zyg11a, Stx16, Camk2d, Pea15, Rabgef1, Dhtkd1, Cpne2, Dpm1, Clcn7, C1h19orf47, Prkab1, Prmt5, Cacna2d2,
Or13p9, Hhatl, Pdcd4, Coq2, Fras1, Krt28, Mfge8, Plin3, Fundc2, Cdc42bpb, Stag2, Epn2, Dph2, Jchain, Clic3, Becn1, Efhd1, Pdia4, Ppp1r14a, Ss18l1, Eif4b, Map2k6, Flnb, Pdia5, Sh3gl2,
Tbc1d2b, Polr2h, Atp6v1d, Mthfs, Pcna, Pkp4, 2700097O09Rikl, Fyttd1, Sdf2, Inpp1, Cpped1, Timm8a1, Smc3, Rrm1, Nans, Capza2, Uqcrh, H1f1, Polrmt, Samhd1, Arhgap21, Taf7, Nop56, Cavin3, Htra2,
ENSRNOP00000067532, Filip1, Dennd1a, Ccdc85a, Dstl1, Fkbp10, Rpl28, Pex3, Ccr1, Memo1, Anxa4, Fdx2, Ndc80, Arpc5l, Trappc1, Osbpl1a, Bub3, Twf1, Tfrc, Sult1c2, Gprc5b, Dnaja3, Chmp1a, Podxl, Tmem59,
Ranbp1, Sema7a, Inpp4a, Tomm70, Apoc4, Tfam, Snap91, Ascc2, Dctn6, Dcaf6, Eri3, Tcea1, Pop7, Grk6, Plpp7, Arl2bp, Ybx3, Ddx5, Ice1, Scp2, Cnksr1, Itsn2, Pcdh1, Spryd7, Malsu1,
Atpaf2, Zc3h7b, Bles03, Synpo2l, Arhgef2, Atg3, Lrch3, Xpo7, Csk, Ndrg4, Pmpcb, Plrg1, Map1s, Rnf123, Ndel1, Rhod, Fam98c, Tbcd, Fyb2, Sharpin, Timm29, Prpf3, Vps26a, Myl10, Lsamp,
Thoc5, Pgs1, Pms1, Bet1l, Itih1, Ank3, C13h2orf76, Ptcd3, Nsun4, Tax1bp1, Znrf1, Hikeshi, Rnf2, Vamp2, Psmb3, Ilf3, Cnep1r1, Mrps18a, Fndc3b, Faf2, Rbp1, Vars1, Mydgf, Rps6kb1, Syk,
Dnajc11, Hnrnph3, Kpna4, Mterf2, Otub2, Dph6, Rxrg, Sp3, Mrpl3, Rgs6, Msto1, Rpl7l1, Sap18-ps1, Gnpat, Puf60, Wwtr1, Llgl1, Rnd3, Rps27l3, Ssc5d, Ndufb10, Ddhd2, Aldh3a1, Lcat, Ak6,
Zc2hc1a, Wdfy3, Polg2, Nes, Sestd1, Polr2b, Cdkn2aip, Fhl3, Cnst, Atp11b, Exosc5, Gng3, Nup93, Fitm1, Pet100, Serpinf2, LOC100911361, Adprh, Cep170, Tcirg1, Pank4, Ilkap, Nmd3, Cotl1, Gucy1b1,
Ece1, Grwd1, Crmp1, Dcaf11, Tnip1, Brox, E4f1, Tnik, Notch1, Nbas, Tial1, Tardbp, Arrb1, Lrp1, Ranbp6, Hectd1, Pdpr, Atp6v1b1, Trim47, Sec11a, Slc25a31, Vps39, Mrpl42, Banf1, Cmc1,
Asf1a, Sf3b6, Mrpl50, Napepld, Pcm1, Ints4, Coro1a, Rab8a, Nr1d1, Stat6, Vamp4, Cyrib, Hectd3, Hdac6-2, Smarcb1, Tmub1, Ccdc28a, Ebpl, Lmod2, Mrps10, Rps10, Cep83, Csde1, Ddx18, Synj2bp,
Pdzd8, Mfap4, Osgep, Klhl8, Habp4, Fcho2, Msrb2, Mpp7, Wdr41, Trim21, Pmm2, Fam3c, Amd1, Pex39, Sf3b2, Srsf6, Fam76b, ENSRNOP00000060200, Nagk, Ferry3, Suox, Zmpste24, Rab3b, Slc37a4, Slc22a23,
E9PSU8_RAT, Cntnap1, Kdsr, Med31, Rbm17, Atg7, Hyou1, Spag7, Map1lc3a, Renbp, Pi4ka, Rhot1, Farsa, Apob, Tmem9b, Katnb1, Map1a, Clcc1, Csgalnact2, Tex2, Natd1, Limch1, Slc2a1, Prkd2, Serpinb8,
Vps50, Mbp, Faap100, Slc39a7, Snrpe, Svip, D4AE02_RAT, Ccs, Cops5, Cwc22, Rab3ip, Tcf4, Ptk2b, Atg2b, Ralgapa1, Dmap1, Tmem256, Ccdc127, Uckl1, Mgll, Tjp2, Ddx3x, Tor1aip2, Snrpc, Prickle1,
Shank3, Zfyve16, Kcnj11, Ppie, Akr1b10, Ccdc50, Rnf170, Map7, Dpm3, Coa8, Frmd8, Slc5a7, Psmg2, Lpar1, Acsl3, Vamp1, Fnbp1, Bst1, Arhgap26, Anapc1, Dyrk1a, Plxnb1, Elp1, Aida, Sh3gl1,
Wdr77, Btd, Cdc5l, Dcn, Dab2ip, Rpl13a, Ndufaf5, Gopc, Mmgt1, Rhbdd1, Tbl1xr1, A0A0G2JY98_RAT, Ly6c, Plekha1, Nedd4l, Mcu, Trim32, Tceal3, Gbp1, C16h10orf71, 1700009N14Rikl, Mprip, F10, Mrrf, Plpp3,
Anp32a, Tgfb1, Dpp3, Hapln1, Olr1, Ppp1r21, Lrrc40, Nfia, Card19, Glg1, Eif2s3, Cad, Surf2, Pex10, Fam234b, Hars2, Cd34, Mpo, Sat2, Mcmbp, Arln, Spast, Slc25a46, Gcat, Kitlg,
Slc35a1, Rbm39, Trmt11, Lsm14a, Hnrnpul1, Myg1, Mapk9, Ywhab, Rps6kc1, Max, Exosc6, Nudt18, Cops9, Fgd5, Rps6kb2, Yaf2, Fhod3, Smad2, Trub2, Phf2, Trappc12, Igf2r, Asah1, Itpa, Cdk16,
Cdh2, Lactb, Umps, Masp1, Mthfd1-ps1, Albfm1, Rnf213, Mcts1, Prrc1, Slc25a23, Hbe2, Tab1, Sec14l2, Dlgap4, Farp2, F5, Rwdd4, Scfd2, Heatr5b, Rbbp7, Vps13c, Tex264, Ttl, Atp12a, Tmsb4x,
Tapt1, Dynll2, Dnal1, Fbxw11, Rbks, Ccdc90b, Jph1, Eif2d, Mtmr6, Arpc1a, Supt5h, Cfhr1, Ppp4c, Eml4, Psmc6, Abcc3, Trem3, Rpl6, Stx18, Pcbp2, Fnbp4, Itm2c, Zc3hc1, Actl6a, Agpat4,
C1qtnf7, Atl1, Dhcr24, Rab4b, Kif21a, Rdh13, Esam, Bnip3, Gale, Pcnp, Tmem186, Pik3ip1, Kyat1, Ahdc1, Bet1, Samd4a, Hba-a2, Nlrx1, Glycam1, Schip1, Plod3, Ints11, Mia3, Serbp1, Pcid2,
Txnip, Sec22b, Triobp, Pglyrp2, Steap3, Stat5a, Fbxo30, Naa20, C5h1orf50, Ap3d1, Ppdpf, Cant1, Impa2, Naa38, Naf1, Bmp10, Snrpa, Stim1, Dnajb11, Pals1, Gga1, Slit3, Trpc6, Fuom, LOC103689956,
Sesn1, Smim12, Nfkb2, Ndc1, Prpsap2, mt-Cytb, Npm1, Asb13, Fadd, Pals2, Pabpn1, Tctn2, Apip, Gxylt1, Nin, Sec31b, Cask, Ptpn6, Abtb1, Anp32b, Usp10, Golga3, Wdr6, Rabep2, Tmem115,
Myh7, Zc3h14, Ints9, Stoml2, Cdk9, LOC102546963, Nppc, Rida, Sp9, Trappc2, Dvl3, Gpd1l, Vps29, Gatm, Magt1, Stx12, Mical3, Impdh2, Gtf2f1, Tmem177, Romo1, Rgma, Ppp1r7, Ubp1, Mtmr1,
Creb1, Crls1, Pde1a, Ppp1r9b, Rad21, Znfx1, H4f3, Pnpla8, Rbm12, Ppcs, Thtpa, Map1lc3b, Sord, Pkn3, Wdr26, Cox18, Wdr20, Nanp, Sun2, Cdr2l, Rhot2, Irf9, Tmem258b, Fech, Jund,
Pip5k1c, Pdzd2, Pbdc1, Bag1, Fhip2b, Fry, Rnf146, Pfkl, Lyrm9, Snu13-ps5, Eif4e3, Chmp7, Fem1a, P3h1, Isg15, Serpinf1, Rpap3, Adipoq, Cdk19, Bckdha, Rhog, Lcp1, Ppwd1, Hpd, Ggh,
Trmu, Gca, Scrib, Rpl30, Hgh1, Elp5, Swi5, Golgb1, Exosc7, Cux1, Trip11, Tcp11l2, Stx7, Ppp1cc, Hid1, Tspan18, Usp11, Nol3, Lrrc8d, Mlec, Hspa13, Fcamr, Nrcam, Tm2d2, Tmed9,
Mtg2, Ttc19, Atrn, Fxyd1, Gab1, Ppcdc-2, Pacsin2, Cul5, Abcb10, Mef2a, Ipo11, Gtpbp3, Nup160, Ppp1r8, Snrnp200, Timm10, Cyp2t1, Cutc, Mboat7, Trappc6a, Stau2, Aldh1b1, Polr2j, Gnas-2, Timm50,
Tdrd7, Lysmd1, Stk4, Crat, Ybx2, Uba52, Ahsp, Cobl, Wdr45, Snx18, Pigo, Npc1, Cisd2, Lxn, Sbspon, Pwwp3b, Ss18, Wdr13, Hsd17b8, Fggy, Acad11, Camk2g, Plcg1, Kank3, Pnpt1,
RT1-A2, LOC100912375, Atg14, Pafah1b3, Ccl9, Rraga, C11h3orf38, Sec22a, Aamdc, Higd1c, Psmg1, She, Plxnb2, Bmpr1a, Pgm2l1, Bahcc1, Gpkow, Wfs1, Erlec1, Ssr3, Dhx36, Qtgal, Camlg, Lrrc7, Rabl6,
Rabgap1l, Prss1, Hcfc1, Wipi2, Rabl3, Plekha2, Slc25a40, Clic2, Cacng6, Cse1l, Tor1aip1, RT1-CE10, Ppme1, Gbp7, Idh1, C7, F1M195_RAT, Mrpl40, Kifbp, Tcerg1, Ifngr1, Myo6, Ifitm1, Galt, Nherf1,
Tacc1, Cfap69, Wrnip1, Clptm1, Psmb9, Chp1, Ggact, Wdr12, Rab3gap1, Gprin3, Tgfbr3, Tmed2, Cul7, Fxn, Nop2, M0R8M9_RAT, Arl5a, Cyb5r3, Nup58, Tmem43, F1MAE7_RAT, Commd1, Yif1a, Smarcd3, Retsat,
Jak1, Ciao2b, Brix1, Glyctk, Thap4, Ptprs, Clic1, Kif2a, Gnl3, Dennd2b, Ctif, M0R4Z4_RAT, Inpp5f, Rps6ka4, Rgs10, Pnpla4, Pgm2, Ensa, Polr3b, Peak1, Bcat1, Tbc1d23, LOC102555453-2, Psme2, Tmem201,
Nae1, Oxnad1, Chrac1, Lsmem1, Ddx19a, Cyb561d2, Prpf19, Ablim2, Sparc, Zc3h15, Atp6v0a1, Ythdf2, Lap3, Tmed4, Tmem11, Glrx5, Orm1, Hnrnpll, Map3k20, E9PU78_RAT, Wipf3, Icoslg, S100a4, Dyrk2, Ctsb,
Olfml1, Sec23b, Stk3, Cybc1, Ccdc150, Inpp5d, Zfyve19, Kpna6, Ogt, Dcaf1, Emcn, Zc3h4, Dhps, Lrrc57, Sf3a3, Mycbp2, Mzt2, Klkb1, Supv3l1, Msantd4, Rsl1d1, Ppp2r5d, Mien1, Srsf2, Iars1,
Mrps27, Srsf11, Cdnf, Epb41l1, Them6, Gstm2, Krt18, Gimap4, Gnaz, Nudt4, F1LZY6_RAT, Ar, Slc25a20, Ccdc86, Ciao2a, Nup62, Nup133, Tbc1d8b, Zmym3, Cpxm1, Psen2, Aak1, P3h3, Mmrn1, Fyco1,
Gpalpp1, Srsf10, Tgfb2, Cxhxorf38, Fbxo21, Npl, Coro1c, Lpcat1, Fam219b, Psma2, Adnp, Cars2, Dera, Hgsnat, S100a13, Dhx30, Wdr37, Dhodh, Armc6, Amacr, Ngp, Copg2, Tars2, Pik3cb, Itgav,
Asb2, Spart, Dlg2, Plekhf2, Tap1, Itfg1, Sf3b4, Psmb2, Bola3, Mbd3, Ank2, Ddx39a, Adcy6, Myh9-2, Rps6ka3, Aldh3b1, Zfyve21, Zfp638, Mast4

Genes annotated directly: confidence 2, Cardiac proteome (331):
Prdx5, Cpt1b, Eef1a1, Castor1, Esd, Msn, Ddah1, Cox5b, Ca2, Ptgr2, Maoa, Eef1g, Rps27a, Hsp90aa1-ps17, Uba1, Rab11b, Slc25a5, Vps35, Mccc2, Cct8, Vdac3, Mpst, Aldh9a1, Tubb5, Atp5pf,
Atp5mf, Aldh1a1, Rplp0, Cpt2, Tufm, Bag3, Hsp90b1, Hrc, Rpl7a, Map4, Lum, Cav1, Cisd1, Idh3a, Ywhag, Cfh, Slc25a13, Fgg, Copa, Ank1, Hint2, Smyd1, Psme1, Actn4, Tuba1a,
Atp5mg, Cct2, Pdia6, Eef1d, Tnnt2, Rrbp1, Rpl4, Ugp2, Ndufs3, Fabp5, Acad9, Cct4, Plec, Gdi1, Ak3, Hnrnpk, Adss1, Gstp1, Sdhb, Mtch2, Jup, Lmnb1, Trap1, Pgm1, Hint1,
Cct5, Pc, Coxfa4, Hspb6, Hspb1, Cavin2, Hp, Spta1, Fbn1, Clu, Lamb1, Nebl, Suclg2, Pccb, Ivd, Hba-a1, Cfl2, Coq9, Nipsnap2, Immt, Aldh2, Cct7, Rab1b, Naca, Calm1,
F2, Ehd1, Uqcrq, Ak2, Arhgdia, Vdac1, Echs1, Glud1, Eci2, Aifm1, Cox6c, Psmc2, Ech1, Cfb-2, Slc25a11, Uqcrfs1, Etfdh, Ahcy, Hadh, Tagln2, Sod2, Ndufv2, Cand1, Lama2, LOC684762-5,
Psmd1, Smpx, Canx, Slmap, Dsp, Atp5f1e, Apoh, Plg, Rpsa, Ndufa13, Crip2, Hprt1, Kpnb1, Lgals1, Hrg, Ndufv1, Gnb1, Gda, Psmd2, Cat, Cox7a2, Ywhah, Dysf, Decr1, Nid1,
Plin4, Fabp4, Slc4a1, Atic, Rplp2l2, Mmut, Sptb, Ndufa7, Cox6b1, Hspg2, Letm1, Atp1a1, Cct3, Zbtb8os, Glo1, Tnni3, Eif4a2, Anxa11, Dbt, Ndufa9, Ttn, Pdlim5, Hsd17b10, Ppp2r1a, Itih3,
Acsf2, Oat, Afm, Tppp3, Myl3, Klhl41, Prdx1, Phb2, Hsdl2, ENSRNOP00000048883, H2ax, Tst, Pgam1, Slc25a12, Eif3a, Acads, Txnrd2, Anxa1, Cdh13, Actb, Pcmt1, LOC102555453, Prkar1a, Ywhaz, Hk1,
Txn1, Cfl1, Atp5me, Unc45b, Ndufs5-ps2, Psmc5, Mccc1, Phb1, Fga, Pgam2, Lgals5, Blvrb, Pbxip1, Pcca, Hnrnpa3, Bcam, Ndufs2, Tns1, Gatd3a, Rps3, Hnrnpa2b1, LOC103689947, Kif5b, Sfpq, Acot2,
C4b, Akr1c8, Dstn, Hnrnpu, Nit2, Acadm, Suclg1, Apoe, Gsn, Tpt1, Ndufs4, Hibadh, Snd1, Agl, H1f4, Npepps, Sec31a, Mvp, Psmc3, Pdlim3, Gc, Ndrg2, Itih4, Stip1, Rpl7,
Fhl1, Cd36, Dpysl3, Gdi2, Hspa4, Dmd, Tpm1, Col6a1, Mthfd1, Tpp2, Prelp, Fetub, Fgb, Serpinc1, Gpx1, Inhca, Bcat2, Eci1, Atp1b1, Col14a1, Ehd2, Kgd4, Hspb2, Ccdc141, Ptgr1,
Pdlim1, Pfn1, Adh4, Aco1, Cmya5, Coq8a, Tln2, Tnnc1, Anxa3, Mylk3, Ppp1cb, Ndufa6, Hspe1, Eea1, Cct6a, Tcp1, Cap2, Atp5f1d, Lrpprc, Opa1, Vdac2, Atp1a2, Ndufa10, Ywhaq, Dnm1l,
Ap2b1, Wdr1, Ndufa5, Tkt, Bzw2, Ndufa8, Ak1, Ehd4, Ddt, Apoa4, Rpn1, Iffo2, Aldh7a1, Flna, Obscn, Psap, Rpl18, Lonp1, Calr, Pgm5, Ctnna1, Hk2, P4hb, Eif5a, Idh3b,
Cp, Idh3g, Clic4, Lamc1, Arhgap1, Eprs1

Genes annotated directly: confidence 3, Cardiac proteome (88):
- Sdha (succinate dehydrogenase complex flavoprotein subunit A)
- Cltc (clathrin heavy chain)
- Acss1 (acyl-CoA synthetase short-chain family member 1)
- Hspa5 (heat shock protein family A (Hsp70) member 5)
- Pdha1l1 (pyruvate dehydrogenase (lipoamide) alpha 1-like 1)
- Serpina1 (serpin family A member 1)
- Park7 (Parkinsonism associated deglycase)
- Atp5po (ATP synthase peripheral stalk subunit OSCP)
- Tpi1 (triosephosphate isomerase 1)
- Eef1a2 (eukaryotic translation elongation factor 1 alpha 2)
- Fabp3 (fatty acid binding protein 3)
- Oxct1 (3-oxoacid CoA transferase 1)
- Serpina3c (serine (or cysteine) proteinase inhibitor, clade A, member 3C)
- Apoa1 (apolipoprotein A1)
- Casq2 (calsequestrin 2)
- Prdx2 (peroxiredoxin 2)
- Slc25a3 (solute carrier family 25 member 3)
- Sucla2 (succinate-CoA ligase ADP-forming subunit beta)
- Cs (citrate synthase)
- D4A5L9_RAT
- Cavin1 (caveolae associated protein 1)
- Dlat (dihydrolipoamide S-acetyltransferase)
- Sptan1 (spectrin, alpha, non-erythrocytic 1)
- Pam (peptidylglycine alpha-amidating monooxygenase)
- Pygb (glycogen phosphorylase B)
- Sptbn1 (spectrin, beta, non-erythrocytic 1)
- Des (desmin)
- Slc40a1 (solute carrier family 40 member 1)
- Nme2 (NME/NM23 nucleoside diphosphate kinase 2)
- Mybphl (myosin binding protein H-like)
- Ahnak (AHNAK nucleoprotein)
- Ldb3 (LIM domain binding 3)
- Uqcrc1 (ubiquinol-cytochrome c reductase core protein 1)
- Cox4i1 (cytochrome c oxidase subunit 4i1)
- Ywhae (tyrosine 3-monooxygenase/tryptophan 5-monooxygenase activation protein, epsilon)
- Acsl1 (acyl-CoA synthetase long-chain family member 1)
- Atp5pb (ATP synthase peripheral stalk-membrane subunit b)
- Eef2 (eukaryotic translation elongation factor 2)
- Etfa (electron transfer flavoprotein subunit alpha)
- Serpina3l (serine (or cysteine) peptidase inhibitor, clade A, member 3L)
- Hbb-bs (hemoglobin, beta adult s chain)
- Fh (fumarate hydratase)
- Tuba4a (tubulin, alpha 4A)
- Prdx3 (peroxiredoxin 3)
- Dlst (dihydrolipoamide S-succinyltransferase)
- Ahsg (alpha-2-HS-glycoprotein)
- Vim (vimentin)
- Csrp3 (cysteine and glycine rich protein 3)
- mt-Co2 (cytochrome c oxidase II, mitochondrial)
- Sod1 (superoxide dismutase 1)
- Tln1 (talin 1)
- Vcp (valosin-containing protein)
- Hpx (hemopexin)
- Myl4 (myosin, light chain 4)
- Acat1 (acetyl-CoA acetyltransferase 1)
- Etfb (electron transfer flavoprotein subunit beta)
- Pdhb (pyruvate dehydrogenase E1 subunit beta)
- Dld (dihydrolipoamide dehydrogenase)
- Got1 (glutamic-oxaloacetic transaminase 1)
- Acadvl (acyl-CoA dehydrogenase, very long chain)
- Uqcrc2 (ubiquinol cytochrome c reductase core protein 2)
- Nppa (natriuretic peptide A)
- Anxa2 (annexin A2)
- Actn2 (actinin alpha 2)
- Ryr2 (ryanodine receptor 2)
- Hspa9 (heat shock protein family A (Hsp70) member 9)
- Eno3 (enolase 3)
- Pfkm (phosphofructokinase, muscle)
- Hist2h4a-5
- Akr1b1 (aldo-keto reductase family 1 member B1)
- Anxa5 (annexin A5)
- Aldh6a1 (aldehyde dehydrogenase 6 family, member A1)
- Dpysl2 (dihydropyrimidinase-like 2)
- Prdx6 (peroxiredoxin 6)
- Pdia3 (protein disulfide isomerase family A, member 3)
- Acaa2 (acetyl-CoA acyltransferase 2)
- Pebp1 (phosphatidylethanolamine binding protein 1)
- Lmna (lamin A/C)
- Cox5a (cytochrome c oxidase subunit 5A)
- Atp5pd (ATP synthase peripheral stalk subunit d)
- Ndufs1 (NADH:ubiquinone oxidoreductase core subunit S1)
- Taf3 (TATA-box binding protein associated factor 3)
- Hadhb (hydroxyacyl-CoA dehydrogenase trifunctional multienzyme complex subunit beta)
- Myom1 (myomesin 1)
- M0R5J4_RAT
- Gpi (glucose-6-phosphate isomerase)
- Dync1h1 (dynein cytoplasmic 1 heavy chain 1)
- Flnc (filamin C)

Genes annotated directly: confidence 5, Cardiac proteome (19):
Aco2, Actc1, Alb, Aldoa, Atp2a2, Atp5f1a, Atp5f1b, Ckm, Gapdh, Hba1, Hbbl1, Idh2, Ldhb, Mb, Mdh2, Mug1, Myh6, Slc25a4, Tf

Genes annotated directly: confidence 4, Cardiac proteome (25):
- Acadl (acyl-CoA dehydrogenase, long chain)
- Anxa6 (annexin A6)
- C3 (complement C3)
- Ckb (creatine kinase B)
- Cryab (crystallin, alpha B)
- Got2 (glutamic-oxaloacetic transaminase 2)
- Hadha (hydroxyacyl-CoA dehydrogenase trifunctional multienzyme complex subunit alpha)
- Hbb-b1 (hemoglobin, beta adult major chain)
- Hsp90ab1 (heat shock protein 90 alpha family class B member 1)
- Hspd1 (heat shock protein family D (Hsp60) member 1)
- Ldha (lactate dehydrogenase A)
- M0RCB1_RAT
- Mdh1 (malate dehydrogenase 1)
- Mybpc3 (myosin binding protein C3)
- Myl7 (myosin light chain 7)
- Myom2 (myomesin 2)
- Nnt (nicotinamide nucleotide transhydrogenase)
- Ogdh (oxoglutarate dehydrogenase)
- Pgk1 (phosphoglycerate kinase 1)
- Pkm (pyruvate kinase M1/2)
- Pygm (glycogen phosphorylase, muscle associated)
- Pzp2 (PZP alpha-2-macroglobulin like 2)
- Srl (sarcalumenin)
- Tubb4b (tubulin, beta 4B class IVb)
- Vcl (vinculin)
